Disease: cryptococcosis
Species: Drosophila melanogaster
Database: Alliance of Genome Resources disease annotations
Description: An opportunistic mycosis that results in fungal infection and has material basis in Cryptococcus neoformans or Cryptococcus gattii.
Identifier: DOID:12053
Synonyms: Busse-Buschke's disease; cryptococcal infection; cryptococcoses; European cryptococcosis; torula; Toruloses
Parent terms: is a fungal infectious disease; is a opportunistic mycosis
Evidence codes: IEA electronic annotation

Associated genes (5):
- Cht2 (Chitinase 2): marker via orthology, IEA based on Chia (Rno)
- Cht4 (Chitinase 4): marker via orthology, IEA based on Chia (Rno)
- Cht5 (Chitinase 5): marker via orthology, IEA based on Chia (Rno)
- Cht8 (Chitinase 8): marker via orthology, IEA based on Chia (Rno)
- Cht9 (Chitinase 9): marker via orthology, IEA based on Chia (Rno)
